GO term: manganese ion transmembrane transporter activity
Species: Gallus gallus
Database: Gene Ontology annotations
Description: Enables the transfer of manganese (Mn) ions from one side of a membrane to the other.
Identifier: GO:0005384
Parent terms: is a transition metal ion transmembrane transporter activity
Child terms with annotated genes: P-type manganese transporter activity (2); calcium:manganese antiporter activity (1)
Aspect: molecular function
Evidence codes: IBA biological aspect of ancestor; IEA electronic annotation; ISS sequence or structural similarity

Genes annotated directly (5):
- SLC11A2 (solute carrier family 11 member 2): enables, IBA; IEA
- TRPM2 (transient receptor potential cation channel subfamily M member 2): enables, IEA
- SLC11A1 (solute carrier family 11 member 1): enables, ISS; IBA
- TMEM165 (transmembrane protein 165): enables, IBA
- SLC30A10 (solute carrier family 30 member 10): enables, IEA

Further genes annotated to more specific terms (2):
ATP2C1, ATP2C2
